Organism: Xenopus laevis
Source: Alliance of Genome Resources disease annotations
Further genes annotated only to more specific terms: 392
Evidence codes: IEA electronic annotation

Associated genes (38):
- sod1.L (superoxide dismutase 1 L homeolog): implicated via orthology, IEA based on SOD1 (Hsa)
- anxa1.S (annexin A1 gene 1 S homeolog): implicated via orthology, IEA based on ANXA1 (Hsa)
- fn1.S (fibronectin 1 S homeolog): implicated via orthology, IEA based on FN1 (Hsa)
- serpinc1.L (serpin peptidase inhibitor, clade C (antithrombin), member 1 L homeolog): implicated via orthology, IEA based on SERPINC1 (Hsa)
- anxa1.L (annexin A1 gene 1 L homeolog): implicated via orthology, IEA based on ANXA1 (Hsa)
- bmp4.L (bone morphogenetic protein 4 L homeolog): implicated via orthology, IEA based on BMP4 (Hsa)
- adipoq.S (adiponectin, C1Q and collagen domain containing S homeolog): marker via orthology, IEA based on ADIPOQ (Hsa)
- adipoq.L (adiponectin, C1Q and collagen domain containing L homeolog): marker via orthology, IEA based on ADIPOQ (Hsa)
- hgf.L (hepatocyte growth factor L homeolog): implicated via orthology, IEA based on HGF (Hsa)
- anxa1.2.S (annexin A1 gene 2 S homeolog): implicated via orthology, IEA based on ANXA1 (Hsa)
- gdnf.L (glial cell derived neurotrophic factor L homeolog): implicated via orthology, IEA based on GDNF (Hsa)
- fgf1.S (fibroblast growth factor 1 S homeolog): implicated via orthology, IEA based on FGF1 (Hsa)
- hgf.S (hepatocyte growth factor S homeolog): implicated via orthology, IEA based on HGF (Hsa)
- faslg.L (Fas ligand L homeolog): marker via orthology, IEA based on FASLG (Hsa)
- anxa1.3.S (annexin A1 gene 3 S homeolog): implicated via orthology, IEA based on ANXA1 (Hsa)
- ntf3.S (neurotrophin 3 S homeolog): implicated via orthology, IEA based on NTF3 (Hsa)
- sod1.S (superoxide dismutase 1 S homeolog): implicated via orthology, IEA based on SOD1 (Hsa)
- fas.S (Fas cell surface death receptor S homeolog): implicated via orthology, IEA based on FAS (Hsa)
- gdnf.S (glial cell derived neurotrophic factor S homeolog): implicated via orthology, IEA based on GDNF (Hsa)
- ntf3.L (neurotrophin 3 L homeolog): implicated via orthology, IEA based on NTF3 (Hsa)
- faslg.S (Fas ligand S homeolog): marker via orthology, IEA based on FASLG (Hsa)
- apoe.S (apolipoprotein E S homeolog): implicated via orthology, IEA based on APOE (Hsa)
- serpinc1.S (serpin peptidase inhibitor, clade C (antithrombin), member 1 S homeolog): implicated via orthology, IEA based on SERPINC1 (Hsa)
- anxa1.3.L (annexin A1 gene 3 L homeolog): implicated via orthology, IEA based on ANXA1 (Hsa)
- bmp4.S (bone morphogenetic protein 4 S homeolog): implicated via orthology, IEA based on BMP4 (Hsa)
- csf3.S (colony stimulating factor 3 S homeolog): implicated via orthology, IEA based on CSF3 (Hsa)
- il6.S (interleukin 6 S homeolog): marker via orthology, IEA based on IL6 (Hsa)
- il6.L (interleukin 6 L homeolog): marker via orthology, IEA based on IL6 (Hsa)
- fgf1.L (fibroblast growth factor 1 L homeolog): implicated via orthology, IEA based on FGF1 (Hsa)
- bdnf.S (brain-derived neurotrophic factor S homeolog): implicated via orthology, IEA based on BDNF (Hsa)
- csf3.L (colony stimulating factor 3 L homeolog): implicated via orthology, IEA based on CSF3 (Hsa)
- epo.L (erythropoietin L homeolog): implicated via orthology, IEA based on EPO (Hsa)
- apoe.L (apolipoprotein E L homeolog): implicated via orthology, IEA based on APOE (Hsa)
- tert.L (telomerase reverse transcriptase L homeolog): implicated via orthology, IEA based on TERT (Hsa)
- fn1.L (fibronectin 1 L homeolog): implicated via orthology, IEA based on FN1 (Hsa)
- bdnf.L (brain-derived neurotrophic factor L homeolog): implicated via orthology, IEA based on BDNF (Hsa)
- anxa1.2.L (annexin A1 gene 2 L homeolog): implicated via orthology, IEA based on ANXA1 (Hsa)
- epo.S (erythropoietin S homeolog): implicated via orthology, IEA based on EPO (Hsa)

Disease: spinal cord disease
Pathologic conditions which feature SPINAL CORD damage or dysfunction, including disorders involving the meninges and perimeningeal spaces surrounding the spinal cord. Traumatic injuries, vascular diseases, infections, and inflammatory/autoimmune processes may affect the spinal cord.
Identifier: DOID:319
Synonyms: Myelopathies; Myelopathy; spinal cord diseases; Spinal Cord Disorder; spinal cord disorders
Parent terms: is a central nervous system disease
Child terms with annotated genes: myelomeningocele (2); spinal muscular atrophy (64); Stiff-Person syndrome (1); myelitis (26); syringomyelia (2); amyotrophic lateral sclerosis (130); Spinal Cord Neoplasms (6); primary cerebellar degeneration (201)
